Gene set: 500 genes up-regulated by MHV-A59 in murine liver cells from GSE146074 3d
Species: Mus musculus
Database: Enrichr library COVID-19 Related Gene Sets 2021
Study: GSE146074
Set type: gene sets from coronavirus studies: infection signatures, host interactors and screen hits
Resource: https://maayanlab.cloud/covid19/

Genes (418):
Abca1, Abhd4, Acox2, Acsm1, Actb, Actg1, Actn4, Actr2, Actr3, Adgre1, Agpat2, Ahsa1, Aldh1a1, Ambp, Ang, Anxa2, Anxa5, Anxa7, Aox1, Apcs, Apip, Apof, Arf4, Arf6, Arhgdia,
Arpc1b, Arpc5, Atp1b3, Atp2a2, Atp6ap1, Atp6v1b2, Atp6v1g1, Axl, B2m, Bhmt, Blvrb, Bpnt1, Bst2, C1qa, C2, C3, C4b, C8a, C8b, C9, Calhm6, Calm1, Calr, Capns1, Caprin1,
Capza1, Cpb2, Capzb, Casp7, Ccl2, Cct3, Cd151, Cd274, Cd302, Cd47, Cd52, Cd53, Cd5l, Cd68, Cd74, Cdc34, Cdhr5, Cfb, Cfh, Cfl1, Chmp4b, Ciao2a, Cldn2, Clic1, Clic4, Clptm1l,
Clpx, Clu, Cmpk2, Cndp2, Col3a1, Col4a1, Col4a2, Colgalt1, Copb2, Copg1, Cotl1, Cp, Creld2, Cstb, Ctsb, Ctsc, Ctsd, Ctsl, Ctso, Ctss, Ctsz, Cxcl1, Cxcl10, Cxcl9, Cyba,
Dbnl, Ddc, Ddost, Dhx58, Crp, Dnajb11, Dnase1l3, Dpp3, Dpp9, Dtx3l, Lbp, Eif3d, Eif6, Emilin1, Entpd5, Eppk1, Erap1, Esd, Fcer1g, Fga, Fgb, Fgl1, Fgl2, Flna, G3bp2,
Gas6, Gbf1, Gbp2, Gbp3, Gbp4, Gbp6, Gbp7, Gldc, Glrx, Gnai2, Grina, Grn, Gsdmd, Gstm1, Gstm2, Gstm3, Gstm4, Gstp1, Gsr, Helz2, Herc6, Hmox1, Hnrnpc, Hnrnpu, Hopx,
Hp, Hpx, Hsp90aa1, Hsp90ab1, Hsp90b1, Hspa5, Hspb8, Htatip2, Hyou1, Dap, Icam1, Ifi27, Ifi35, Ifi44, Ifih1, Ifit1, Ifit2, Ifit3, Ifitm2, Ifitm3, Ifnar2, Ik, Il13ra1, Il18bp, Il6st,
Irf1, Irf7, Isg15, Isyna1, Itgb2, Itih3, Itih4, Itm2c, Junb, Krt18, Krt8, Kynu, Laptm4a, Laptm5, Lasp1, Lcn2, Ldhd, Lgals3, Lgals3bp, Lgals8, Lgals9, Lgmn, Litaf, Lpgat1, Lrg1,
Lrrc59, Lsr, Lst1, Ly6d, Ly6e, Lyn, M6pr, Manf, Map2k1, Mapkapk2, Marco, Mcl1, Mmp19, Mocos, Morf4l2, Mov10, Mpeg1, Mrap, Msn, Psap, Mvp, Myh9, Nmi, Nampt, Nnmt,
Npc2, Nploc4, Nsfl1c, Ogfr, Orm1, Orm2, Ostc, Parp12, Parp14, Parp9, Pdia3, Pdia4, Pdia5, Pdia6, Pfn1, Pgd, Pid1, Pik3ap1, Pkm, Plac8, Plbd1, Pld4, Plod1, Pnp, Pnrc1,
Ppa1, Ppt1, Prg4, Pros1, Cap1, Psen2, Psma1, Psma2, Psma4, Psma5, Psma6, Psma7, Psmb1, Psmb10, Psmb2, Psmb3, Psmb5, Psmb6, Psmb7, Psmb8, Psmb9, Psmc1, Psmc2, Psmc3, Psmc4,
Psmc5, Psmc6, Psmd1, Psmd11, Psmd12, Psmd13, Psmd14, Psmd2, Psmd3, Psmd4, Psmd6, Psmd7, Psme1, Psme2, Pter, Ptges3, Qsox1, Rab5c, Rad23b, Ran, Rap1b, Raph1, Rexo2, Rigi, Rmdn3,
Rnase4, Rnf213, Rnpep, Rpn1, Rrbp1, Rsad2, Rsrp1, Rtp4, S100a10, S100a11, S100a8, S100a9, Saa1, Saa2, Saa4, Samd9l, Samhd1, Saraf, Sat1, Scpep1, Sdcbp, Sdf2l1, Sec13, Sec24d, Selenok,
Selenos, Selenot, Serpina10, Serpina7, Serping1, Serpinh1, Sh3bgrl3, Shc1, Shisa5, Slc13a3, Slc16a1, Slc25a17, Slc35b1, Slc3a1, Slc41a2, Slc67a1, Slc6a6, Snx10, Snx2, Xdh, Sparc, Spcs2, Sppl2a, Sqstm1, Srxn1,
St3gal1, St6gal1, Stap2, Stat1, Stat2, Stat3, Steap4, Stip1, Tagln2, Tap1, Tap2, Tapbp, Tapbpl, Tax1bp1, Tbrg1, Tcirg1, Tdrd7, Tgfbi, Tgm2, Tifa, Tln1, Tm9sf4, Tmed7, Tmed9, Tmem176a,
Tmem176b, Tmsb10, Tmsb4x, Tnfrsf1a, Tor1aip1, Tor1aip2, Lcp1, Tpm3, Tpm4, Trafd1, Trex1, Tsku, Tspo, Tuba1b, Tubb2a, Tubb4b, Txnrd1, Tyrobp, U2af1, Uba7, Ube2l6, Ubqln1, Ubr4, Ubxn4, Ugdh,
Unc93b1, Usp18, Usp5, Vcp, Vdac3, Vim, Vmp1, Vwa5a, Wdr1, Xaf1, Xbp1, Ywhab, Ywhaz, Zbp1, Zc3hav1, Zfp36l1, Znfx1
